Organism: Drosophila melanogaster
Source: Alliance of Genome Resources disease annotations
Evidence codes: IEA electronic annotation

Associated genes (1):
- Spt-I (Serine palmitoyltransferase subunit I): implicated, CEC (P{UAS-Spt-I.C129W.HA}unspecified) PMID:30778062; CEC (P{UAS-Spt-I.C129Y.HA}unspecified) PMID:30778062; CEC (P{UAS-Spt-I.V140D.HA}unspecified) PMID:30778062 | implicated via orthology, IEA based on LCB1 (Sce), SPTLC1 (Hsa)

Disease: hereditary sensory and autonomic neuropathy type 1A
A hereditary sensory and autonomic neuropathy type 1 characterized by onset of sensorimotor axonal neuropathy in the first or second decades of life that has material basis in heterozygous mutation in the SPTLC1 gene on chromosome 9q22.
Identifier: DOID:0070152
Synonyms: hereditary sensory and autonomic neuropathy, type IA; hereditary sensory and autonomic neuropathy type IA, severe; hereditary sensory and autonomic neuropathy type I, severe; hereditary sensory neuropathy type 1A; hereditary sensory neuropathy type IA; hereditary sensory radicular neuropathy, autosomal dominant, type 1A
Parent terms: is a hereditary sensory and autonomic neuropathy type 1
